# miR-873a-5p.1/7220-3p

Organism: Mus musculus
Source: TargetScan Mouse
Method: predicted from conserved seed matches in 3' UTRs; 8mer sites are usually the strongest, then 7mer-m8 and 7mer-A1

Predicted targets whose best site is 7mer-1a (97):
Ttc5, Rsf1, Pdgfa, Rgs3, App, Agpat5, Plekho2, Angel2, Pepd, Tm9sf3, Gm10837, Usp12, Ssr1, Gpx3, Tet1, Arhgap35, Tfip11, Pi4kb, Hrk, Mtpn, Btbd9, Clec1a, Rab3c, Clip4, Slc38a3,
Phc2, Hnrnpa3, Nme1-nme2, Septin9, Map3k12, Rnft1, Ddx5, Hsd17b11, Sgms2, Pde4d, Nr2c1, Tbx1, Fezf2, Serp1, Cfap77, Harbi1, Top1, Arhgap17, Ppp4r1, Aven, Sgip1, Add1, Sptlc1, Lrrc57, Nfyb,
Ckap4, Nme2, Rab1a, Slc4a1ap, Plk2, Itga5, Orc4, Tcf20, Polr3g, Nkrf, Cfap36, Cacna1d, Slc4a3, Gdf6, Psme3ip1, Ppp6r3, Ccdc9b, Ptgr3, Adgrl2, Vmp1, Ankfn1, Hoxc5, Tenm4, Ralgapa2, Npepps,
Trpc5, Dctn1, Shisa7, Prorsd1, Rab30, Dstyk, Spred3, Fbxl22, Fhip1a, Rrp12, Zbtb1, Dennd1a, Rtn4rl1, Hspa9, Pcgf3, Atp6v1d, Zfp57, Maml2, Atp5po, Mrpl47, Phactr2, Sla

Predicted targets whose best site is 7mer-m8 (124):
- 3110021N24Rik
- AB041806 (hypothetical protein, MNCb-2457)
- Agps (alkylglycerone phosphate synthase)
- Ahdc1 (AT hook, DNA binding motif, containing 1)
- Aopep (aminopeptidase O)
- Appbp2 (amyloid beta precursor protein binding protein 2)
- Armh3 (armadillo-like helical domain containing 3)
- Asb8 (ankyrin repeat and SOCS box-containing 8)
- Atox1 (antioxidant 1 copper chaperone)
- Atxn1l (ataxin 1-like)
- Bcl6 (B cell leukemia/lymphoma 6)
- Bhlha15 (basic helix-loop-helix family, member a15)
- Bhlhe41 (basic helix-loop-helix family, member e41)
- Bloc1s6 (biogenesis of lysosomal organelles complex-1, subunit 6, pallidin)
- Ccdc117 (coiled-coil domain containing 117)
- Ccne1 (cyclin E1)
- Cdkn1c (cyclin dependent kinase inhibitor 1C)
- Cebpg (CCAAT/enhancer binding protein gamma)
- Cep135 (centrosomal protein 135)
- Cers6 (ceramide synthase 6)
- Chd8 (chromodomain helicase DNA binding protein 8)
- Cnrip1 (cannabinoid receptor interacting protein 1)
- Cntnap2 (contactin associated protein-like 2)
- Cplx3 (complexin 3)
- Crim1 (cysteine rich transmembrane BMP regulator 1)
- Cxadr (coxsackie virus and adenovirus receptor)
- Ddrgk1 (DDRGK domain containing 1)
- Ddx10 (DEAD box helicase 10)
- Dnajb5 (DnaJ heat shock protein family (Hsp40) member B5)
- Dpf2 (double PHD fingers 2)
- Eif4e (eukaryotic translation initiation factor 4E)
- Elk1 (ETS transcription factor ELK1)
- Enpp1 (ectonucleotide pyrophosphatase/phosphodiesterase 1)
- Ephb2 (Eph receptor B2)
- Fos (Fos proto-oncogene, AP-1 transcription factor subunit)
- Gid4 (GID complex subunit 4, VID24 homolog)
- Gm9949 (predicted gene 9949)
- Grap2 (GRB2-related adaptor protein 2)
- Grid1 (glutamate receptor, ionotropic, delta 1)
- H3f3a (H3.3 histone A)
- Hdgfl1 (HDGF like 1)
- Hmgcr (3-hydroxy-3-methylglutaryl-Coenzyme A reductase)
- Hrh1 (histamine receptor H1)
- Hspa4l (heat shock protein 4 like)
- Hspb3 (heat shock protein family B (small) member 3)
- Iho1 (interactor of HORMAD1 1)
- Iqgap1 (IQ motif containing GTPase activating protein 1)
- Jag1 (jagged 1)
- Jmjd8 (jumonji domain containing 8)
- Kcna2 (potassium voltage-gated channel, shaker-related subfamily, member 2)
- Kcnip3 (Kv channel interacting protein 3, calsenilin)
- Kcnj3 (potassium inwardly-rectifying channel, subfamily J, member 3)
- Kpna1 (karyopherin subunit alpha 1)
- Kpna3 (karyopherin subunit alpha 3)
- Lcor (ligand dependent nuclear receptor corepressor)
- Lonrf3 (LON peptidase N-terminal domain and ring finger 3)
- Lyve1 (lymphatic vessel endothelial hyaluronan receptor 1)
- Macir (macrophage immunometabolism regulator)
- Matr3 (matrin 3)
- Mief1 (mitochondrial elongation factor 1)
- Mmp11 (matrix metallopeptidase 11)
- Mosmo (modulator of smoothened)
- Mpdu1 (mannose-P-dolichol utilization defect 1)
- Mtf2 (metal response element binding transcription factor 2)
- Mybl2 (Myb proto-oncogene like 2)
- Myl6b (myosin, light polypeptide 6B)
- Neurod1 (neurogenic differentiation 1)
- Nfe2 (nuclear factor, erythroid derived 2)
- Nfib (nuclear factor I/B)
- Nfkbib (nuclear factor of kappa light polypeptide gene enhancer in B cells inhibitor, beta)
- Nhej1 (non-homologous end joining factor 1)
- Nlgn3 (neuroligin 3)
- Npm3 (nucleoplasmin 3)
- Nufip2 (nuclear FMR1 interacting protein 2)
- Nup214 (nucleoporin 214)
- Ormdl2 (ORM1-like 2 (S. cerevisiae))
- Pabir1 (PP2A A alpha (PPP2R1A) and B55A (PPP2R2A) interacting phosphatase regulator 1)
- Padi2 (peptidyl arginine deiminase, type II)
- Pafah1b2 (platelet-activating factor acetylhydrolase, isoform 1b, subunit 2)
- Pcif1 (phosphorylated CTD interacting factor 1)
- Pcsk5 (proprotein convertase subtilisin/kexin type 5)
- Pdk3 (pyruvate dehydrogenase kinase, isoenzyme 3)
- Pgk1 (phosphoglycerate kinase 1)
- Phf6 (PHD finger protein 6)
- Pja1 (praja ring finger ubiquitin ligase 1)
- Pm20d1 (peptidase M20 domain containing 1)
- Pnpla8 (patatin-like phospholipase domain containing 8)
- Pogz (pogo transposable element with ZNF domain)
- Pou3f3 (POU domain, class 3, transcription factor 3)
- Ppp1r2 (protein phosphatase 1, regulatory inhibitor subunit 2)
- Ptgs1 (prostaglandin-endoperoxide synthase 1)
- Ptpn21 (protein tyrosine phosphatase, non-receptor type 21)
- Pym1 (PYM homolog 1, exon junction complex associated factor)
- Rab22a (RAB22A, member RAS oncogene family)
- Rapgefl1 (Rap guanine nucleotide exchange factor (GEF)-like 1)
- Rgp1 (RAB6A GEF compex partner 1)
- S100pbp (S100P binding protein)
- Seh1l (SEH1-like (S. cerevisiae)
- Sertad2 (SERTA domain containing 2)
- Sh2d4b (SH2 domain containing 4B)
- Srpk1 (serine/arginine-rich protein specific kinase 1)
- Srrm2 (serine/arginine repetitive matrix 2)
- Ssh2 (slingshot protein phosphatase 2)
- Strn4 (striatin, calmodulin binding protein 4)
- Sufu (SUFU negative regulator of hedgehog signaling)
- Tacc2 (transforming, acidic coiled-coil containing protein 2)
- Tanc1 (tetratricopeptide repeat, ankyrin repeat and coiled-coil containing 1)
- Tbc1d10a (TBC1 domain family, member 10a)
- Tead1 (TEA domain family member 1)
- Ten1 (TEN1 telomerase capping complex subunit)
- Tgfb3 (transforming growth factor, beta 3)
- Tmem178b (transmembrane protein 178B)
- Trim11 (tripartite motif-containing 11)
- Trim33 (tripartite motif-containing 33)
- Trmt9b (tRNA methyltransferase 9B)
- Tshz1 (teashirt zinc finger family member 1)
- Vps18 (VPS18 CORVET/HOPS core subunit)
- Xpo7 (exportin 7)
- Ywhae (tyrosine 3-monooxygenase/tryptophan 5-monooxygenase activation protein, epsilon polypeptide)
- Zeb1 (zinc finger E-box binding homeobox 1)
- Zfp609 (zinc finger protein 609)
- Zfp710 (zinc finger protein 710)
- Zranb1 (zinc finger, RAN-binding domain containing 1)
- Zyx (zyxin)

Predicted targets whose best site is 8mer (100):
- 1700037C18Rik (RIKEN cDNA 1700037C18 gene)
- 2610528J11Rik (RIKEN cDNA 2610528J11 gene)
- Abat (4-aminobutyrate aminotransferase)
- Actr6 (ARP6 actin-related protein 6)
- Adamts15 (ADAM metallopeptidase with thrombospondin type 1 motif 15)
- Adcy3 (adenylate cyclase 3)
- Arglu1 (arginine and glutamate rich 1)
- Arid1a (AT-rich interaction domain 1A)
- Atg13 (autophagy related 13)
- Atp8b2 (ATPase, class I, type 8B, member 2)
- B4galt7 (beta-1,4-galactosyltransferase 7)
- Bcl7a (B cell CLL/lymphoma 7A)
- Bin1 (bridging integrator 1)
- Bnip3 (BCL2/adenovirus E1B interacting protein 3)
- Braf (B-Raf proto-oncogene, serine/threonine kinase)
- Brd7 (bromodomain containing 7)
- C130074G19Rik (RIKEN cDNA C130074G19 gene)
- Catsper2 (cation channel, sperm associated 2)
- Cc2d1b (coiled-coil and C2 domain containing 1B)
- Cdc73 (cell division cycle 73, Paf1/RNA polymerase II complex component)
- Cdk16 (cyclin dependent kinase 16)
- Celf2 (CUGBP, Elav-like family member 2)
- Celsr1 (cadherin, EGF LAG seven-pass G-type receptor 1)
- Cemip2 (cell migration inducing hyaluronidase 2)
- Chdh (choline dehydrogenase)
- Cnnm4 (cyclin M4)
- Cul4b (cullin 4B)
- Cyld (CYLD lysine 63 deubiquitinase)
- Dgkh (diacylglycerol kinase, eta)
- Dysf (dysferlin)
- Dzank1 (double zinc ribbon and ankyrin repeat domains 1)
- Egln1 (egl-9 family hypoxia-inducible factor 1)
- F930015N05Rik (RIKEN cDNA F930015N05 gene)
- Fnbp1l (formin binding protein 1-like)
- Foxj3 (forkhead box J3)
- Foxk2 (forkhead box K2)
- Gapvd1 (GTPase activating protein and VPS9 domains 1)
- Gcgr (glucagon receptor)
- Gja8 (gap junction protein, alpha 8)
- Gm17641
- Gpr83 (G protein-coupled receptor 83)
- Gprasp1 (G protein-coupled receptor associated sorting protein 1)
- Hnrnpm (heterogeneous nuclear ribonucleoprotein M)
- Imp3 (IMP3, U3 small nucleolar ribonucleoprotein)
- Jcad (junctional cadherin 5 associated)
- Kcnd1 (potassium voltage-gated channel, Shal-related family, member 1)
- Klhl3 (kelch-like 3)
- Lrrc3b (leucine rich repeat containing 3B)
- Lyn (Lyn proto-oncogene, Src family tyrosine kinase)
- Map2k6 (mitogen-activated protein kinase kinase 6)
- Map4k3 (mitogen-activated protein kinase kinase kinase kinase 3)
- Me3 (malic enzyme 3, NADP(+)-dependent, mitochondrial)
- Mlxipl (MLX interacting protein-like)
- Mpdz (multiple PDZ domain crumbs cell polarity complex component)
- Myl10 (myosin, light chain 10, regulatory)
- Neto1 (neuropilin (NRP) and tolloid (TLL)-like 1)
- Nfam1 (Nfat activating molecule with ITAM motif 1)
- Notch2 (notch 2)
- Nptn (neuroplastin)
- Ntng1 (netrin G1)
- Otof (otoferlin)
- Otub2 (OTU domain, ubiquitin aldehyde binding 2)
- Pafah1b1 (platelet-activating factor acetylhydrolase, isoform 1b, subunit 1)
- Panx1 (pannexin 1)
- Pip4p2 (phosphatidylinositol-4,5-bisphosphate 4-phosphatase 2)
- Pou3f2 (POU domain, class 3, transcription factor 2)
- Rbm15 (RNA binding motif protein 15)
- Rdh14 (retinol dehydrogenase 14 (all-trans and 9-cis))
- Ret (ret proto-oncogene)
- Rnpepl1 (arginyl aminopeptidase (aminopeptidase B)-like 1)
- S1pr1 (sphingosine-1-phosphate receptor 1)
- Scml4 (Scm polycomb group protein like 4)
- Serpinh1 (serine (or cysteine) peptidase inhibitor, clade H, member 1)
- Slc25a3 (solute carrier family 25 (mitochondrial carrier, phosphate carrier), member 3)
- Snx27 (sorting nexin family member 27)
- Spaca3 (sperm acrosome associated 3)
- St13 (suppression of tumorigenicity 13)
- St8sia5 (ST8 alpha-N-acetyl-neuraminide alpha-2,8-sialyltransferase 5)
- Strbp (spermatid perinuclear RNA binding protein)
- Sub1 (SUB1 homolog, transcriptional regulator)
- Sulf2 (sulfatase 2)
- Susd6 (sushi domain containing 6)
- Thumpd1 (THUMP domain containing 1)
- Timm22 (translocase of inner mitochondrial membrane 22)
- Tmem218 (transmembrane protein 218)
- Tmem266 (transmembrane protein 266)
- Tnrc6b (trinucleotide repeat containing 6b)
- Tom1l1 (target of myb1-like 1 (chicken))
- Trpm3 (transient receptor potential cation channel, subfamily M, member 3)
- Tusc3 (tumor suppressor candidate 3)
- Usp15 (ubiquitin specific peptidase 15)
- Utp15 (UTP15 small subunit processome component)
- Wdr1 (WD repeat domain 1)
- Zbtb20 (zinc finger and BTB domain containing 20)
- Zfp281 (zinc finger protein 281)
- Zfp395 (zinc finger protein 395)
- Zfp532 (zinc finger protein 532)
- Zfp54 (zinc finger protein 54)
- Zic5 (zinc finger protein of the cerebellum 5)
- Zswim5 (zinc finger SWIM-type containing 5)
